HTR2A
Homo sapiens, Harmonizome dataset Pathway Commons Protein-Protein Interactions

5-hydroxytryptamine (serotonin) receptor 2A, G protein-coupled. This gene encodes one of the receptors for serotonin, a neurotransmitter with many roles. Mutations in this gene are associated with susceptibility to schizophrenia and obsessive-compulsive disorder, and are also associated with response to the antidepressant citalopram in patients with major depressive disorder (MDD). MDD patients who also have a mutation in intron 2 of this gene show a significantly reduced response to citalopram as this antidepressant downregulates expression of this gene. Multiple transcript variants encoding different isoforms have been found for this gene. [provided by RefSeq, Sep 2009] (NCBI Entrez Gene Database, 3356)

Link: http://www.ncbi.nlm.nih.gov/gene/3356
Set type: interacting protein
Association: protein-protein associations from low-throughput or high-throughput protein-protein interaction data
Measurement: association by data aggregation

Genes (20):
- ANKS1B (ankyrin repeat and sterile alpha motif domain containing 1B)
- CBL (Cbl proto-oncogene)
- DLG4 (discs large MAGUK scaffold protein 4)
- EIF3F (eukaryotic translation initiation factor 3 subunit F)
- GLUL (glutamate-ammonia ligase)
- GNA11 (G protein subunit alpha 11)
- GNAI1 (G protein subunit alpha i1)
- GNAQ (G protein subunit alpha q)
- GRM2 (glutamate metabotropic receptor 2)
- JAK2 (Janus kinase 2)
- LYN (LYN proto-oncogene, Src family tyrosine kinase)
- MAP1A (microtubule associated protein 1A)
- MPDZ (multiple PDZ domain crumbs cell polarity complex component)
- MRPL28 (mitochondrial ribosomal protein L28)
- NDUFB10 (NADH:ubiquinone oxidoreductase subunit B10)
- NME3 (NME/NM23 nucleoside diphosphate kinase 3)
- NTRK3 (neurotrophic receptor tyrosine kinase 3)
- PON2 (paraoxonase 2)
- PPP5C (protein phosphatase 5 catalytic subunit)
- RPS6KA3 (ribosomal protein S6 kinase A3)
